Endocrine cell, Stomach, Gastric Cancer
Homo sapiens, CellMarker 2.0

Cell Ontology: CL:0000163
Papers: Dissecting the Single-Cell Transcriptome Network Underlying Gastric Premalignant Lesions and Early Gastric Cancer. Cell reports 2019 (PMID 31067475)
Tissue: Stomach
Condition: Gastric Cancer

Marker genes (3):
- GAST (gastrin): experiment (PMID 31067475)
- GHRL (ghrelin and obestatin prepropeptide): experiment (PMID 31067475)
- SST (somatostatin): experiment (PMID 31067475)
